# Triangular nasal tip

Organism: Homo sapiens
Source: Human Phenotype Ontology gene annotations

Genes with this phenotype in their diseases (2):
- ATRX (ATRX chromatin remodeler): intellectual disability-hypotonic facies syndrome, X-linked, 1 (OMIM:309580)
- TCF4 (transcription factor 4): Pitt-Hopkins syndrome (ORPHA:2896, frequent)

Identifier: HP:0000451
Synonyms: Triangular shaped tip of nose
Parent terms: is a Abnormal nasal tip morphology
